Disease: Alkaptonuric Ochronosis
Species: Homo sapiens
Database: Rat Genome Database disease ontology annotations
Identifier: DOID:9006239
Synonyms: Exogenous ochronosis; Ocular ochronosis; Pseudo-ochronosis
Parent terms: is a ochronosis; is a alkaptonuria
Evidence codes: IAGP association of genotype and phenotype

Genes annotated directly (1):
- HGD (homogentisate 1,2-dioxygenase): IAGP from ClinVar PMID:19862842; IAGP from ClinVar PMID:23430897; IAGP from ClinVar PMID:25741868
